Gene list: GOMF_DNA_BINDING_TRANSCRIPTION_REPRESSOR_ACTIVITY
Species: Homo sapiens
Database: MSigDB 2026.2.Hs, GO molecular function
Description: DNA-binding transcription repressor activity
Exact source: GO:0001217

Members (313):
BACH2, IRX1, CC2D1B, KCNIP3, IRF3, MSC, ETS2, POU4F2, ZNF217, HEY1, GSC, SAMD7, LRRFIP1, SP5, ZNF892, AHRR, ZBTB21, ISX, ZNF263, ZNF492, SCRT2, TFEC, ZBTB33, POU5F1, THAP1,
SOX30, ZBTB7B, ZNF91, ZBTB16, IRX3, VAX2, ZGPAT, TBX3, NFX1, HINFP, SP2, KLF12, GATA3, GTF2IRD1, ZBTB26, DEAF1, ZEB2, ZBTB1, MYC, ZNF750, HELT, ZBTB45, SMAD5, ZBTB20, HDGF,
ETV6, HESX1, FOXS1, ZNF219, FOXA2, TP53, ATF3, IRX2, VAX1, ZBTB10, TGIF2, ZC3H6, MSX1, ESX1, ZEB1, CTCF, ZNF350, ETV3, POU6F1, NR6A1, HSF1, ZNF800, RARA, ZNF354C, ZNF221,
ARX, NR2F2, MYT1L, CUX2, ZNF140, PROP1, OVOL2, ELK3, FOXK2, FOXK1, ZBTB35, ZBTB39, ZBTB14, ZNF512B, FOXP1, ZBTB6, PRRX1, NFATC4, CREM, ZBTB12, RORC, ENO1, POU4F1, ZNF589, TBX18,
ESRRA, HEY2, ASCL2, PATZ1, ZNF688, ATF7, TBX21, FOXP4, INSM2, HIVEP1, FOXO3, VSX2, JPH2, ZBTB8A, TCF7L2, ZNF493, ZBTB2, ZBTB37, E4F1, FERD3L, ZBTB49, ZBTB17, REST, SKI, NFATC2,
FOXO1, GLI3, MYPOP, MXD1, ZNF530, ZNF76, MAX, NR2E1, DLX4, ASCL3, SNAI2, MAFK, NR1D2, IKZF5, ZBTB34, TCF3, ZNF652, FOXD3, KRABD5, GZF1, BCL6B, SAMD11, SNAI3, GFI1, NR2F6,
ZBTB46, PURB, BHLHE40, OVOL1, ZBTB18, ZBTB4, CEBPB, NFE2L1, NFIL3, NR2C1, IRF8, JUN, BATF3, PRDM12, ZNF746, PRDM1, ZNF202, HES1, YY1, PURA, ZNF134, ZNF148, GLIS2, ZBTB32, ZNF418,
AEBP1, KRABD1, MXI1, HES5, FOXP2, HIC2, ZNF155, TBX15, SP3, OTP, TBX2, TCFL5, PROX1, MZF1, NFKB1, BCL11A, HHEX, MLX, ZNF93, GLIS3, HES6, ZNF729, ASCL1, NKX6-1, BHLHE41,
THAP11, PRDM5, TFAP2A, ZNF572, ZNF281, HES2, FOXR1, SCRT1, TWIST1, IRF2, NKX6-2, HIF1A, SREBF2, TRPS1, SNAI1, ETV7, HIC1, NR3C1, RELA, SOX13, SOX6, NFE2L3, ZNF536, ZFHX3, ZNF98,
TFAP2C, NKX6-3, HOXD9, HOXA2, KLF8, ZBTB5, NEUROG3, PPARA, ZNF85, FEZF2, ERF, SPI1, ZFP90, HEYL, ZNF205, NKX3-2, ZNF175, PAX6, PPARG, TGIF2LY, BACH1, BCL6, MSX2, E2F7, PAX4,
ZNF239, NACC2, MLXIPL, ZNF747, CDX2, KLF16, HOXB13, NR1D1, ASCL4, ZNF692, PRDM16, TCF7, DACH1, PPARD, ZBED2, TGIF2LX, ZKSCAN3, ASCL5, ZC3H4, EN1, FEZF1, MXD3, FOXQ1, INSM1, PITX2,
HOXB8, FOXP3, ZBED6, HSF5, NANOG, ZFP92, NR2F1, E2F6, ZNF225, SATB1, HAND1, MNX1, ZC3H8, NACC1, ZBTB25, CREB3L1, MITF, DMBX1, ZNF485, TGIF1, JDP2, TCF21, ZNF25, SKIL, ZNF668,
PLAGL1, MNT, ZNF224, KRABD4, E2F8, ZNF558, ZBTB7A, ZNF99, CC2D1A, NFATC3, SMAD3, HMX1, PRDM2
